# Tuberculosis in children

Organism: Homo sapiens
Source: DisGeNET, all sources
Class: Disease or Syndrome

Score below 0.1, mostly text-mined (6):
- CXCR5 (C-X-C motif chemokine receptor 5)
- FCGR1A (Fc gamma receptor Ia)
- CXCL10 (C-X-C motif chemokine ligand 10)
- MBL2 (mannose binding lectin 2)
- RHOF (ras homolog family member F, filopodia associated)
- RNF34 (ring finger protein 34)

UMLS: C3825570
